GO Biological Process 2018
Organism: Drosophila melanogaster
Source: FlyEnrichr
Each entry lists genes annotated to a Gene Ontology biological process.

mim, ena, unc-104, btl, sn, bnl, Myo10A, IRSp53 (filopodium assembly (GO:0046847))
Tbp, Ice1, Pbp49, Su(Tpl), Pbp45, Pbp95 (snRNA transcription from RNA polymerase II promoter (GO:0042795))
Mip, Lkr, Ilp2, RYa, Pi3K92E, ppk, InR, Lk (negative regulation of feeding behavior (GO:2000252))
Ilp5, Ilp2, ImpL2, Ilp3, chico, InR, foxo (entry into reproductive diapause (GO:0055116))
Rho1, tub, Moe, Myo61F, Ilp8, Myo31DF, pll (determination of bilateral symmetry (GO:0009855))
ImpE1, hep, Mmp1, Mmp2, puc, ImpE3, ImpE2 (imaginal disc eversion (GO:0007561))
Lnk, Lpin, chico, InR, step (positive regulation of phosphatidylinositol 3-kinase signaling (GO:0014068))
eIF4E3, eIF4E1, Incenp, Cap-D3, Cap-D2, Yeti, mod(mdg4), Topors (meiotic chromosome condensation (GO:0010032))
Indy-2, Mpc1, CG9399, Indy, CG9396 (pyruvate transport (GO:0006848))
Indy-2, Dic1, Dic2, Dic3, CG16736, Dic4, Bmcp, Indy (succinate transport (GO:0015744))
Indy-2, CG33934, Indy, CG7309, sea (citrate transport (GO:0015746))
bmm, Acsl, Lsd-2, Indy, adp (regulation of sequestering of triglyceride (GO:0010889))
nocte, TrpA1, tilB, Ir25a, eys (temperature compensation of the circadian clock (GO:0010378))
Orai, Ir64a, Ir8a, TrpA1, Ir92a, Nox (positive regulation of calcium-mediated signaling (GO:0050850))
crb, oc, tau, Ire1, ninaG (rhabdomere morphogenesis (GO:0061541))
alphaTub67C, gammaTub37C, wupA, gammaTub23C, Trl, Itpr (nuclear division (GO:0000280))
Kdm5, Utx, Kdm3, Kdm4B, Kdm4A (histone demethylation (GO:0016577))
HDAC1, ash1, CoRest, Utx, Jarid2, Pcl (regulation of histone H3-K27 methylation (GO:0061085))
Klp67A, Klp10A, kat80, atl, Kat60, stai (microtubule depolymerization (GO:0007019))
Pink1, Khc, ttv, sfl, Lrrk, Drp1 (intracellular distribution of mitochondria (GO:0048312))
Kul, mmd, Meltrin, Tace, Psn, kuz, Nct (membrane protein ectodomain proteolysis (GO:0006509))
Nup93-1, Nup54, Nup214, Lam, Nup154 (protein localization to nuclear envelope (GO:0090435))
Nup107, Nup358, Lam, Nup154, Parp1, p53 (positive regulation of protein localization to nucleus (GO:1900182))
scb, LanA, Mmp1, vari, mys, ttk, verm (dorsal trunk growth, open tracheal system (GO:0035001))
SPARC, LanB2, Crag, LanB1, CG6184 (extracellular matrix assembly (GO:0085029))
MESR4, Rbfox1, ranshi, Lis-1, asp, slmo (germarium-derived oocyte differentiation (GO:0030706))
l(2)gl, Sec6, fray, Sec5, Lkb1, mira, pyd (protein localization to cell cortex (GO:0072697))
ball, hpo, Lkb1, Sik3, CG4945, Pdk1, meng (peptidyl-threonine phosphorylation (GO:0018107))
Thor, bsf, Suv3, Lrpprc2, P32, mTerf3 (regulation of mitochondrial translation (GO:0070129))
mnb, stnB, Nrx-1, CASK, Ppt1, Lrrk, brat (regulation of synaptic vesicle endocytosis (GO:1900242))
Synj, Aduk, Nprl3, Lrrk, Nprl2 (regulation of autophagosome assembly (GO:2000785))
pHCl-2, klar, Lsd-2, CG4960, lilli, IA-2 (regulation of transport (GO:0051049))
schlank, Lsd-2, Akt, Lkb1, Sik3, chico (negative regulation of lipid catabolic process (GO:0050995))
Nos, EcR, Stat92E, Tak1, Jra, MED16 (response to lipopolysaccharide (GO:0032496))
Mad1, polo, Nup44A, chb, dup (attachment of mitotic spindle microtubules to kinetochore (GO:0051315))
Pdf, Rho1, Pura, spag, dod, Rac1, Mbs, per (regulation of locomotor rhythm (GO:1904059))
aop, sev, RasGAP1, Nf-YB, drk, Mcm10, alph (positive regulation of R7 cell differentiation (GO:0045678))
fh, Mco1, ABCB7, Fer1HCH, Ho, IscU, Fer2LCH, VhaAC39-1 (iron ion homeostasis (GO:0055072))
nau, kirre, rst, twi, Abd-B, Mef2, hbs (regulation of striated muscle tissue development (GO:0016202))
hep, Mekk1, bsk, p38a, rl, p38b (cellular response to cadmium ion (GO:0071276))
